Organism: Homo sapiens
Source: miEAA, NPInter precursor

microRNAs (1):
- hsa-mir-194-2

microRNA set: RP11-185E8.1
